GO term: L-serine O-acetyltransferase activity
Species: Escherichia coli K-12
Database: Gene Ontology annotations
Description: Catalysis of the reaction: L-serine + acetyl-CoA = O-acetyl-L-serine + CoA.
Identifier: GO:0009001
Parent terms: is a serine O-acyltransferase activity; is a O-acetyltransferase activity; is a amino acid acyltransferase activity
Aspect: molecular function
Evidence codes: IBA biological aspect of ancestor; IDA direct assay; IEA electronic annotation

Genes annotated directly (2):
- cysE (serine acetyltransferase): enables, IDA PMID:5332668; IEA; IBA
- wcaB (colanic acid biosynthesis acetyltransferase WcaB): enables, IEA

Complexes and other annotated entities (1):
- cysEK cysteine synthase complex: enables, IDA PMID:22179612
